X-linked atrophic macular degeneration
Rattus norvegicus, Rat Genome Database disease ontology annotations

A macular degeneration characterized by macular atrophy causing progressive loss of visual acuity with minimal peripheral visual impairment that has material basis in hemizygous mutation in RPGR on chromosome Xp11.4.

Identifier: DOID:0112157
Parent terms: is a X-linked recessive disease; is a X-Linked Macular Dystrophy
Evidence codes: ISO sequence orthology

Genes annotated directly (1):
- Rpgr (retinitis pigmentosa GTPase regulator): ISO from OMIM; ISO from ClinVar PMID:10932196
